# primary ovarian insufficiency 17

Organism: Rattus norvegicus
Source: Alliance of Genome Resources disease annotations
Evidence codes: IEA electronic annotation

A primary ovarian insufficiency that is characterized by early cessation of menses after initial menarche, with small ovaries and uterus and that has material basis in homozygous mutation in the XRCC2 gene on chromosome 7q36.

Associated genes (1):
- Xrcc2 (X-ray repair cross complementing 2): implicated via orthology, IEA based on XRCC2 (Hsa)

Identifier: DOID:0080874
Synonyms: POF17; premature ovarian failure 17
Parent terms: is a primary ovarian insufficiency
